Pou2f1
Mus musculus, miEAA, TransmiR Transcription factors precursor

microRNAs (285):
mmu-mir-7038 mmu-mir-6988 mmu-mir-219a-1 mmu-mir-12197 mmu-mir-3474 mmu-mir-6986 mmu-mir-695 mmu-mir-6946 mmu-mir-7061 mmu-mir-6418 mmu-mir-6345 mmu-mir-7033 mmu-mir-1950 mmu-mir-6905 mmu-mir-301a mmu-mir-425 mmu-mir-3535 mmu-mir-1946b mmu-mir-6913 mmu-mir-7041 mmu-mir-3098 mmu-mir-148b mmu-mir-1934 mmu-mir-7079 mmu-mir-6403
mmu-mir-8102 mmu-mir-7119 mmu-mir-30e mmu-mir-8107 mmu-mir-7089 mmu-mir-6967-1 mmu-mir-1945 mmu-mir-6997 mmu-mir-2861 mmu-mir-693 mmu-mir-24-1 mmu-mir-872 mmu-mir-6541 mmu-mir-21a mmu-mir-1892 mmu-mir-1931 mmu-mir-5136 mmu-mir-320 mmu-mir-7658 mmu-let-7g mmu-mir-142b mmu-mir-3077 mmu-mir-7668 mmu-mir-5103 mmu-mir-16-2
mmu-mir-6954 mmu-mir-33 mmu-mir-6959 mmu-mir-706 mmu-mir-1291 mmu-mir-7240 mmu-mir-7682 mmu-mir-423 mmu-mir-1947 mmu-mir-761 mmu-mir-7003 mmu-mir-6987 mmu-mir-6912 mmu-mir-1982 mmu-mir-1249 mmu-mir-8094 mmu-mir-3102 mmu-mir-5627 mmu-mir-702 mmu-mir-6955 mmu-mir-491 mmu-mir-6998 mmu-mir-7008 mmu-mir-32 mmu-mir-707
mmu-mir-128-1 mmu-mir-23b mmu-mir-7026 mmu-mir-7042 mmu-mir-3094 mmu-mir-5618 mmu-mir-6407 mmu-mir-7647 mmu-mir-5133 mmu-mir-6907 mmu-mir-219c mmu-mir-7674 mmu-mir-3057 mmu-mir-5122 mmu-mir-6925 mmu-mir-7675 mmu-mir-101c mmu-mir-7055 mmu-mir-5125 mmu-mir-7085 mmu-mir-3473g mmu-mir-6769b mmu-mir-3960 mmu-mir-7001 mmu-mir-5123
mmu-mir-5116 mmu-mir-22 mmu-mir-6994 mmu-mir-7049 mmu-mir-7065 mmu-mir-7073 mmu-mir-7237 mmu-mir-3084-1 mmu-mir-12193 mmu-mir-7016 mmu-mir-7012 mmu-mir-3064 mmu-mir-744 mmu-mir-3068 mmu-let-7f-2 mmu-mir-7116 mmu-mir-7655 mmu-mir-6902 mmu-mir-12201 mmu-mir-1306 mmu-mir-7082 mmu-mir-709 mmu-mir-7053 mmu-mir-1964 mmu-mir-1894
mmu-mir-7068 mmu-mir-12180 mmu-mir-3083b mmu-mir-3112 mmu-mir-7037 mmu-mir-8093 mmu-mir-704 mmu-mir-93 mmu-mir-7081 mmu-mir-8101 mmu-mir-8118 mmu-mir-7036b mmu-mir-6966 mmu-mir-6975 mmu-mir-3066 mmu-mir-30c-1 mmu-mir-101b mmu-mir-877 mmu-mir-6910 mmu-mir-6899 mmu-mir-6922 mmu-mir-3101 mmu-mir-207 mmu-mir-5624 mmu-mir-191
mmu-mir-6898 mmu-mir-7030 mmu-mir-6977 mmu-mir-7075 mmu-mir-1960 mmu-mir-1958 mmu-mir-6929 mmu-mir-1843b mmu-mir-361 mmu-mir-1970c mmu-mir-7020 mmu-mir-3569 mmu-mir-146b mmu-mir-5621 mmu-mir-5100 mmu-mir-1955 mmu-mir-28a mmu-mir-7650 mmu-mir-6908 mmu-mir-484 mmu-mir-350 mmu-mir-7115 mmu-mir-343 mmu-mir-6951 mmu-mir-6990
mmu-mir-5104b mmu-mir-7069 mmu-mir-98 mmu-mir-6921 mmu-mir-5615-1 mmu-mir-6970 mmu-mir-677 mmu-mir-7a-1 mmu-mir-12202 mmu-mir-7672 mmu-mir-27b mmu-mir-6911 mmu-mir-1929 mmu-mir-5121 mmu-mir-12188 mmu-mir-3113 mmu-mir-12191 mmu-mir-7036a mmu-mir-6965 mmu-mir-7017 mmu-mir-1192 mmu-mir-686 mmu-mir-7084 mmu-mir-5134 mmu-mir-7009
mmu-mir-25 mmu-mir-3069 mmu-mir-7669 mmu-mir-697 mmu-mir-678 mmu-mir-3473d mmu-mir-3572 mmu-mir-698 mmu-mir-5113 mmu-mir-6359 mmu-mir-8098 mmu-mir-1967 mmu-mir-186 mmu-mir-6943 mmu-mir-3084-2 mmu-mir-6968 mmu-mir-497b mmu-mir-5622 mmu-mir-7051 mmu-mir-7090 mmu-mir-8111 mmu-mir-7083 mmu-mir-6999 mmu-mir-210 mmu-mir-1930
mmu-mir-7022 mmu-mir-7024 mmu-mir-7046 mmu-mir-12192 mmu-mir-3091 mmu-mir-7670 mmu-mir-5131 mmu-mir-6931 mmu-mir-15b mmu-mir-1839 mmu-mir-3082 mmu-mir-6900 mmu-mir-5616 mmu-mir-103-1 mmu-mir-6236 mmu-mir-6904 mmu-mir-7067 mmu-mir-719 mmu-mir-7665 mmu-mir-5619 mmu-mir-1933 mmu-mir-7048 mmu-mir-3618 mmu-mir-1956 mmu-mir-6967-2
mmu-mir-8097 mmu-mir-6992 mmu-mir-6916 mmu-mir-7054 mmu-mir-6948 mmu-mir-8106 mmu-mir-7683 mmu-mir-6952 mmu-mir-664 mmu-mir-6979 mmu-mir-6926 mmu-mir-6371 mmu-mir-3473e mmu-mir-8112 mmu-mir-6960 mmu-mir-9769 mmu-mir-3062 mmu-mir-688 mmu-mir-7092 mmu-mir-7661 mmu-mir-1898 mmu-mir-7088 mmu-mir-1938 mmu-mir-7064 mmu-mir-7052
mmu-mir-7225 mmu-mir-331 mmu-mir-6930 mmu-mir-7219 mmu-mir-12185 mmu-mir-6971 mmu-mir-7063 mmu-mir-103-2 mmu-mir-106b mmu-mir-339
